Relations of Homo sapiens TAF7 in curated interaction databases, through Pathway Commons

TAF7 interacts with AHR (HPRD) [PMID 8794892]; AK6 (HPRD) [PMID 11564863, 14580349]; AR (IntAct/BioGRID) [PMID 33640491]; ASH2L (BioGRID) [PMID 35831314]; ATF2 (BIND) [PMID 15546613]; ATG16L1 (BioGRID) [PMID 37689310]; BCAR1 (BioGRID) [PMID 33001583]; BRD2 (BioGRID) [PMID 30554943, 31753913]; BRD3 (BioGRID) [PMID 30554943, 31753913]; BRD4 (BioGRID) [PMID 32416067]; BRDT (BioGRID) [PMID 30554943]; C8A (BioGRID) [PMID 33961781]; CALU (BioGRID) [PMID 35831314]; CCNA2 (IntAct/BioGRID) [PMID 26496610]; CCNT1 (IntAct/DIP/BioGRID) [PMID 18391197]; CDC42 (BioGRID) [PMID 31871319]; CDC6 (BIND) [PMID 16109380]; CDK2 (IntAct/BioGRID) [PMID 26496610]; CDK7 (BioGRID) [PMID 18391197]; CDK9 (BioGRID) [PMID 18391197]; CFTR (IntAct) [PMID 36012204]; CHD8 (BioGRID) [PMID 35831314]; COPS4 (BioGRID) [PMID 35831314]; CPSF1 (BioGRID/HPRD) [PMID 9311784]; CSNK2A1 (BIND) [PMID 15893730].
TAF7 interacts with CSNK2B (BIND) [PMID 15893730]; CTDP1 (BIND) [PMID 15893730]; CTF1 (DIP) [PMID 7824954]; DR1 (BIND) [PMID 15893730]; DRAP1 (BIND) [PMID 15893730]; E2F1 (BIND) [PMID 15706352]; E2F2 (BIND) [PMID 15706352]; E2F3 (BIND) [PMID 15706352]; E2F4 (BIND) [PMID 11799067, 15525513, 15706352, 15782160]; ERCC1 (BioGRID) [PMID 22323595]; ERCC3 (BIND) [PMID 15893730]; ETV4 (DIP) [PMID 7824954]; EZH2 (BioGRID) [PMID 27634302]; FAM153B (IntAct/BioGRID) [PMID 28514442]; FAU (IntAct/BioGRID) [PMID 21988832]; FOXM1 (BIND) [PMID 15654331]; GATA1 (IntAct/BioGRID) [PMID 20211142]; GTF2A1 (BioGRID) [PMID 35831314]; GTF2E1 (BioGRID) [PMID 35831314]; GTF2E2 (BioGRID) [PMID 35831314]; GTF2F1 (BIND/BioGRID) [PMID 15893730, 35831314]; H3-4 (BioGRID) [PMID 17884155, 20850016]; H4C1 (BioGRID) [PMID 30804502]; H4C11 (BioGRID) [PMID 30804502]; H4C12 (BioGRID) [PMID 30804502].
TAF7 interacts with H4C13 (BioGRID) [PMID 30804502]; H4C14 (BioGRID) [PMID 30804502]; H4C15 (BioGRID) [PMID 30804502]; H4C16 (BioGRID) [PMID 30804502]; H4C2 (BioGRID) [PMID 30804502]; H4C3 (BioGRID) [PMID 30804502]; H4C4 (BioGRID) [PMID 30804502]; H4C5 (BioGRID) [PMID 30804502]; H4C6 (BioGRID) [PMID 30804502]; H4C8 (BioGRID) [PMID 30804502]; H4C9 (BioGRID) [PMID 30804502]; HCFC1 (BioGRID) [PMID 35831314]; HSF1 (HPRD) [PMID 11005381]; HSPA4 (BioGRID) [PMID 35831314]; IKBKG (IntAct/BioGRID) [PMID 20211142]; IL20RA (IntAct/BioGRID) [PMID 28514442, 33961781]; JMJD6 (IntAct/BioGRID) [PMID 28514442]; JUN (BIND) [PMID 15546613]; KAT2B (HPRD) [PMID 11564863]; KBTBD4 (BioGRID) [PMID 33417871]; KCNE3 (BioGRID) [PMID 33961781]; KDM5A (BIND) [PMID 15949438]; KIFAP3 (IntAct/BioGRID) [PMID 26496610]; KRAS (IntAct) [PMID 30194290]; LEO1 (BioGRID) [PMID 22939629].
TAF7 interacts with MAD2L1 (BioGRID) [PMID 33961781]; MAGEA9 (BioGRID) [PMID 33961781]; MAGEA9B (BioGRID) [PMID 33961781]; MAP1LC3B (IntAct/BioGRID) [PMID 21900206]; MAX (BioGRID) [PMID 35831314]; MCM5 (BIND) [PMID 16109380]; MED23 (BIND) [PMID 15893730]; MED26 (IntAct/BioGRID) [PMID 21729782]; MGA (BioGRID) [PMID 35831314]; MOSPD2 (IntAct) [PMID 29858488]; MYC (BIND/BioGRID) [PMID 15944709, 35013218]; NRAS (IntAct/BioGRID) [PMID 30194290]; NXPH2 (IntAct/BioGRID) [PMID 26186194, 28514442]; OGT (BioGRID) [PMID 32994395]; ORC1 (BIND) [PMID 16109380]; ORC2 (BIND) [PMID 16109380]; ORC4 (BIND) [PMID 16109380]; PABIR3 (IntAct) [PMID 32814053]; PELP1 (BioGRID) [PMID 35831314]; POLR2A (BIND) [PMID 15899964]; POLR2D (BIND) [PMID 15893730]; PRPF31 (BioGRID) [PMID 35831314]; RAB25 (BioGRID) [PMID 37232246]; RAC1 (BioGRID) [PMID 31871319]; RAC3 (BioGRID) [PMID 31871319].
TAF7 interacts with RB1 (BIND) [PMID 15949438]; RBBP5 (BioGRID) [PMID 35831314]; RBL2 (BIND) [PMID 15525513, 15949438]; RBM6 (IntAct/BioGRID) [PMID 21988832]; RHOA (BioGRID) [PMID 31871319]; RHOBTB1 (BIND) [PMID 15949438]; RHOG (BioGRID) [PMID 31871319]; RIGI (BioGRID) [PMID 32513696]; RNF2 (BioGRID) [PMID 35831314]; RUVBL1 (BioGRID) [PMID 35831314]; RUVBL2 (BioGRID) [PMID 35831314]; SETD7 (IntAct/DIP/BioGRID/HPRD) [PMID 15099517, 16415881]; SF3B3 (BioGRID) [PMID 35831314]; SMAD3 (IntAct/BioGRID) [PMID 26496610]; SNCA (IntAct/BioGRID) [PMID 26496610]; SP1 (DIP) [PMID 7824954]; SPATA25 (BioGRID) [PMID 33961781]; STAT5A (BIND) [PMID 15735688]; STAU1 (BioGRID) [PMID 36232890]; SUB1 (BIND) [PMID 15893730]; SUPT3H (HPRD) [PMID 11564863]; TAF1 (BIND/IntAct/DIP/BioGRID/HPRD) [PMID 7824954, 11564863, 11592977, 12808131, 14580349, 15899964 and 5 more]; TAF10 (IntAct/DIP/BioGRID/HPRD) [PMID 9603525, 11438666, 14580349, 15099517, 17643375, 22939629 and 2 more]; TAF11 (DIP/BioGRID/HPRD) [PMID 14580349, 23292512, 29111974]; TAF12 (IntAct/BioGRID/HPRD) [PMID 9603525, 11438666, 11564863, 14580349, 29111974, 33961781].
TAF7 interacts with TAF13 (DIP/BioGRID/HPRD) [PMID 11438666, 23292512, 29111974]; TAF15 (BioGRID/HPRD) [PMID 9488465, 35831314]; TAF2 (BioGRID/HPRD) [PMID 11564863, 14580349, 29111974]; TAF3 (DIP/BioGRID/HPRD) [PMID 11438666, 23292512, 29111974, 33961781]; TAF4 (IntAct/DIP/BioGRID/HPRD) [PMID 9603525, 11564863, 14580349, 22939629, 23292512, 26344197 and 1 more]; TAF4B (BioGRID) [PMID 29111974]; TAF5 (IntAct/DIP/BioGRID/HPRD) [PMID 9045704, 9603525, 11564863, 14580349, 22939629, 23292512 and 1 more]; TAF6 (IntAct/DIP/BioGRID/HPRD) [PMID 9603525, 11564863, 14580349, 22939629, 23292512, 29111974 and 1 more]; TAF8 (IntAct/DIP/BioGRID/HPRD) [PMID 14580349, 23292512, 26186194, 28514442, 29111974, 33961781]; TAF9 (BioGRID/HPRD) [PMID 11564863, 14580349, 22939629, 26344197, 29111974]; TAF9B (BioGRID) [PMID 15899866, 29111974]; TBP (BIND/IntAct/DIP/BioGRID/HPRD) [PMID 9153318, 9311784, 9603525, 11438666, 11564863, 12665565 and 8 more]; TFF2 (IntAct) [PMID 32814053]; THRA (BioGRID) [PMID 10409738]; TIPARP (BioGRID) [PMID 35439318]; TP53 (BioGRID) [PMID 35831314]; TRAC (IntAct/BioGRID) [PMID 26186194, 28514442, 33961781]; TRIM22 (IntAct/BioGRID) [PMID 20211142]; TRIM24 (BioGRID/HPRD) [PMID 9632676]; TRIM67 (BioGRID) [PMID 36215168]; TRRAP (BioGRID/HPRD) [PMID 11564863, 22939629]; UNG (IntAct) [PMID 32814053]; USF1 (DIP) [PMID 7824954]; VDR (BioGRID) [PMID 10409738]; WDR5 (IntAct/BioGRID) [PMID 15960975, 32076268, 35831314].
TAF7 interacts with YWHAE (HPRD) [PMID 10449590]; YY1 (DIP) [PMID 7824954]; ZCCHC10 (BioGRID) [PMID 33961781]; ZRANB1 (BioGRID) [PMID 35944360]; ZSCAN1 (IntAct/BioGRID) [PMID 20211142].
TAF7 is affected by zinc atom (IntAct) [PMID 9603525, 10373431, 10591645, 11406595, 14681455, 15115762 and 2 more].
TAF7 is in a complex with ASH2L (CORUM) [PMID 15960975]; ATXN7 (IntAct/CORUM) [PMID 9603525, 10373431, 10591645, 11406595, 12601814, 14681455 and 4 more]; ATXN7L3 (IntAct) [PMID 9603525, 10373431, 10591645, 11406595, 14681455, 15115762 and 2 more]; C17orf49 (CORUM) [PMID 15960975]; CHD8 (CORUM) [PMID 15960975]; E2F6 (CORUM) [PMID 15960975]; ENY2 (IntAct) [PMID 9603525, 10373431, 10591645, 11406595, 14681455, 15115762 and 2 more]; GTF2A1 (CORUM) [PMID 2247058]; GTF2A2 (CORUM) [PMID 2247058]; GTF2B (CORUM) [PMID 2247058]; HCFC1 (CORUM) [PMID 15960975]; HSPA4 (CORUM) [PMID 15960975]; INO80C (CORUM) [PMID 15960975]; KANSL1 (CORUM) [PMID 15960975]; KAT2A (IntAct/CORUM) [PMID 9603525, 10373431, 10591645, 11406595, 12601814, 14681455 and 4 more]; KAT8 (CORUM) [PMID 15960975]; KMT2A (CORUM) [PMID 15960975]; LAS1L (CORUM) [PMID 15960975]; MCRS1 (CORUM) [PMID 15960975]; MGAM (CORUM) [PMID 15960975]; PELP1 (CORUM) [PMID 15960975]; PHF20 (CORUM) [PMID 15960975]; PRPF31 (CORUM) [PMID 15960975]; RBBP5 (CORUM) [PMID 15960975]; RNF2 (CORUM) [PMID 15960975].
TAF7 is in a complex with RUVBL1 (CORUM) [PMID 15960975]; SENP3 (CORUM) [PMID 15960975]; SF3B3 (CORUM) [PMID 9603525, 10373431, 10591645, 12601814, 15115762, 15899866]; SUPT3H (IntAct/CORUM) [PMID 9603525, 10373431, 10591645, 11406595, 12601814, 14681455 and 4 more]; TADA3 (IntAct/CORUM) [PMID 9603525, 10373431, 10591645, 11406595, 12601814, 14681455 and 4 more]; TAF1 (IntAct/CORUM) [PMID 2247058, 7729427, 8663456, 8858156, 8890175, 9603525 and 13 more]; TAF10 (IntAct/CORUM) [PMID 2247058, 7729427, 8663456, 8858156, 8890175, 9603525 and 18 more]; TAF11 (IntAct/CORUM) [PMID 2247058, 7729427, 8663456, 8858156, 8890175, 9603525 and 12 more]; TAF12 (IntAct/CORUM) [PMID 2247058, 7729427, 8663456, 8858156, 8890175, 9603525 and 18 more]; TAF13 (IntAct/CORUM) [PMID 2247058, 7729427, 8858156, 8890175, 9603525, 9695952 and 11 more]; TAF15 (CORUM) [PMID 8890175]; TAF2 (IntAct/CORUM) [PMID 2247058, 9603525, 9695952, 10373431, 10591645, 11406595 and 14 more]; TAF3 (IntAct/CORUM) [PMID 2247058, 9695952, 12237304, 14681455, 16531235, 19308322 and 5 more]; TAF4 (IntAct/CORUM) [PMID 2247058, 7729427, 8663456, 8858156, 8890175, 9603525 and 19 more]; TAF4B (IntAct/CORUM) [PMID 8858156, 9695952, 12237304, 14681455, 16531235, 19308322 and 5 more]; TAF5 (IntAct/CORUM) [PMID 2247058, 7729427, 8663456, 8858156, 8890175, 9603525 and 18 more]; TAF5L (IntAct/CORUM) [PMID 9603525, 10373431, 10591645, 11406595, 12601814, 14681455 and 4 more]; TAF6 (IntAct/CORUM) [PMID 2247058, 7729427, 8663456, 8858156, 8890175, 9603525 and 19 more]; TAF6L (CORUM) [PMID 9603525, 10373431, 10591645, 12601814, 15115762, 15899866]; TAF8 (IntAct) [PMID 9695952, 12237304, 14681455, 16531235, 19308322, 23292512 and 4 more]; TAF9 (IntAct/CORUM) [PMID 2247058, 7729427, 8663456, 8858156, 8890175, 9603525 and 19 more]; TAF9B (CORUM) [PMID 15899866]; TBP (IntAct/CORUM) [PMID 2247058, 7729427, 8663456, 8858156, 8890175, 9603525 and 12 more]; TEX10 (CORUM) [PMID 15960975]; TRRAP (IntAct/CORUM) [PMID 9603525, 10373431, 10591645, 11406595, 12601814, 14681455 and 4 more].
TAF7 is in a complex with USP22 (IntAct) [PMID 9603525, 10373431, 10591645, 11406595, 14681455, 15115762 and 2 more]; WDR5 (CORUM) [PMID 15960975].